Gene list: VMRCLCP LUNG
Species: Homo sapiens
Database: Enrichr library Cancer Cell Line Encyclopedia
Set type: genes highly expressed in a cancer cell line relative to other lines
Resource: https://portals.broadinstitute.org/ccle/home

Genes (96):
CAPNS2, MAB21L3, UPK1B, FGB, BPIFB1, GABRP, PI3, GSTA1, CYP4X1, SUSD4, SPRR2A, NR0B1, TTC22, MIEN1, FFAR2, GABRR1, RARRES1, ALPG, S100A8, MMP12, CLEC2L, IDO1, KRT4, CYP26A1, CDK12,
TEX36, S100A9, SERPINB4, CYP26B1, WNT4, TLR5, CXCL3, MMP13, S100A12, CHP2, TMEM270, PGLYRP4, AKIRIN1, DVL3, DEFB1, FGG, ZNF628, WFDC21P, FZD10, CAPN13, KRT6A, RPL3L, FAM181A, ADH1C, CYP2B7P,
CALML3, FMO3, PPBP, TM2D1, LOC645431, BPIFA1, SERPINB13, PANX2, MTNR1A, SERPINB3, LINC00626, C6orf120, PGAP3, SCGB1A1, ERBB2, SLC39A2, RDH10, SPRR2C, MED1, S100A7A, TNFSF14, MUC4, JAKMIP3, NLRP7, LINC00242,
GRB7, KLK10, ADH7, TNIP3, SLC28A3, SOST, SHISA3, SLC6A14, TMEM213, AOC3, PIK3CD-AS1, CXCL17, ZNF319, ABCA12, DRC11, CX3CL1, MYOT, STEAP4, CDH6, ZNF592, TMEM165
